Organism: Homo sapiens
Source: Human Phenotype Ontology gene annotations
Further genes annotated only to more specific terms: 345

Genes with this phenotype in their diseases (9):
- HMX1 (H6 family homeobox 1): oculoauricular syndrome (OMIM:612109, 1/3)
- VSX1 (visual system homeobox 1): craniofacial anomalies and anterior segment dysgenesis syndrome (OMIM:614195)
- GON4L (gon-4 like): Li-Takada-Miyake syndrome (OMIM:621212, 1/3)
- MED13L (mediator complex subunit 13L): Developmental delay-facial dysmorphism syndrome due to MED13L deficiency (ORPHA:369891, occasional)
- COL4A1 (collagen type IV alpha 1 chain): HANAC syndrome (ORPHA:73229, occasional)
- TENM3 (teneurin transmembrane protein 3): microphthalmia, isolated, with coloboma 9 (OMIM:615145)
- PITX3 (paired like homeodomain 3): anterior segment dysgenesis 1 (OMIM:107250, 12/60)
- PXDN (peroxidasin): anterior segment dysgenesis 7 (OMIM:269400)
- JKAMP (JNK1/MAPK8 associated membrane protein): neurodevelopmental disorder with seizures and impaired intellectual and language development (OMIM:621533, 1/1)

Phenotype: Ocular anterior segment dysgenesis
Abnormal development (dysgenesis) of the anterior segment of the eye globe. These structures are mainly of mesenchymal origin.
Identifier: HP:0007700
Synonyms: Anterior chamber cleavage defect; Anterior chamber cleavage disorder; Anterior chamber malformation; Anterior chamber mesodermal anomalies; Anterior segment developmental abnormality; Anterior segment dysgenesis
Parent terms: is a Abnormal anterior eye segment morphology
Child terms with annotated genes: Developmental cataract (159); Peters anomaly (29); Developmental glaucoma (76); Keratoglobus (4); Axenfeld anomaly (4); Aplasia/Hypoplasia affecting the anterior segment of the eye (145); Microcoria (4)
